microRNA set: ZFPM2
Species: Homo sapiens
Database: miEAA, NPInter mature

microRNAs (87):
hsa-miR-301a-3p, hsa-miR-144-3p, hsa-miR-190a-5p, hsa-miR-20b-3p, hsa-miR-3143, hsa-miR-1825, hsa-miR-142-3p, hsa-miR-577, hsa-miR-31-3p, hsa-miR-130a-3p, hsa-miR-449b-3p, hsa-miR-3163, hsa-miR-466, hsa-miR-7-2-3p, hsa-miR-372-3p, hsa-miR-524-3p, hsa-miR-519a-3p, hsa-miR-374a-3p, hsa-miR-2052, hsa-miR-302b-3p, hsa-miR-1284, hsa-miR-548x-3p, hsa-miR-152-3p, hsa-miR-340-3p, hsa-miR-137-3p,
hsa-miR-410-3p, hsa-miR-135a-5p, hsa-miR-222-3p, hsa-miR-561-3p, hsa-miR-302c-3p, hsa-miR-196b-3p, hsa-miR-323a-3p, hsa-miR-139-3p, hsa-miR-1283, hsa-miR-5590-3p, hsa-miR-218-1-3p, hsa-miR-527, hsa-miR-186-3p, hsa-miR-19b-1-5p, hsa-miR-148a-3p, hsa-miR-606, hsa-miR-135b-3p, hsa-miR-23a-3p, hsa-miR-625-3p, hsa-miR-548c-3p, hsa-miR-300, hsa-miR-105-3p, hsa-miR-19a-3p, hsa-miR-499a-3p, hsa-miR-4295,
hsa-miR-148b-3p, hsa-miR-889-3p, hsa-miR-4328, hsa-miR-187-3p, hsa-miR-885-3p, hsa-miR-9-3p, hsa-miR-301b-3p, hsa-miR-497-3p, hsa-miR-548n, hsa-miR-190b-5p, hsa-miR-802, hsa-miR-548o-3p, hsa-miR-520d-3p, hsa-miR-618, hsa-miR-519c-3p, hsa-miR-655-3p, hsa-miR-543, hsa-miR-3121-3p, hsa-miR-302d-3p, hsa-miR-221-3p, hsa-miR-2116-3p, hsa-miR-532-3p, hsa-miR-374b-3p, hsa-miR-2054, hsa-miR-3164,
hsa-miR-582-3p, hsa-miR-381-3p, hsa-miR-548v, hsa-miR-7-1-3p, hsa-miR-519b-3p, hsa-miR-454-3p, hsa-miR-338-3p, hsa-miR-130b-3p, hsa-miR-518a-3p, hsa-miR-140-3p, hsa-miR-455-3p, hsa-miR-23b-3p
